# Fatty acid biosynthesis

Organism: Homo sapiens
Source: Human Protein Atlas

Genes (51):
SCD PRKAG2 SCD5 HACD1 PTGES2 NDUFAB1 PRKAA2 PTGS1 PTGIS HSD17B8 ELOVL2 FADS3 PRKAB2 ELOVL4 PRKAA1 PTGDS MECR TECR TBXAS1 MLYCD PTGES PRKAG3 ELOVL3 ACACB ELOVL7
FA2H HACD3 HACD4 DEGS1 ELOVL5 ELOVL6 PECR BRCA1 MCAT FASN HPGDS FADS1 PRKAG1 HACD2 CBR4 PTGS2 PLA2G4A FADS2 PTGES3 PRKAB1 OXSM MGLL ACACA PRXL2B ELOVL1
OLAH
